Synaptic term: presynaptic membrane
Species: Homo sapiens
Database: SynGO
GO term: GO:0042734

Annotated genes (9):
- ATP2B2 (ATPase plasma membrane Ca2+ transporting 2): PMID 19233278 (intacttissue, em, antibody)
- RGS9 (regulator of G protein signaling 9): PMID 18094251 (intacttissue, em, antibody)
- PPFIA2 (PPFI scaffold protein A2): PMID 11931740 (cultneuron, em, antibody)
- EXOC3 (exocyst complex component 3): PMID 12763070 (intacttissue, em, antibody)
- PRRT2 (proline rich transmembrane protein 2): PMID 29056747 (intacttissue, cultneuron, em, confocal, wb, antibody)
- ATP2B1 (ATPase plasma membrane Ca2+ transporting 1): PMID 19233278 (intacttissue, em, antibody)
- CTNNB1 (catenin beta 1): PMID 8909549 (intacttissue, em, antibody)
- SEPTIN7 (septin 7): PMID 11064363 (intacttissue, em, antibody)
- SNPH (syntaphilin): PMID 12941459 (intacttissue, em, wb, antibody)
